PPP4R3A
Homo sapiens, miEAA, miRTarBase mature

microRNAs (10):
hsa-miR-1-3p, hsa-miR-183-5p, hsa-miR-26a-5p, hsa-miR-26b-5p, hsa-miR-30d-5p, hsa-miR-3613-3p, hsa-miR-425-5p, hsa-miR-4719, hsa-miR-642a-3p, hsa-miR-642b-3p
